GO term: neuron differentiation
Species: Caenorhabditis elegans
Database: Gene Ontology annotations
Description: The process in which a relatively unspecialized cell acquires specialized features of a neuron.
Identifier: GO:0030182
Parent terms: is a cell differentiation; part of generation of neurons
Child terms with annotated genes: neuron differentiation involved in amphid sensory organ development (6); central nervous system neuron differentiation (2); mechanoreceptor differentiation (1); neuron fate commitment (31); neuron development (209); dopaminergic neuron differentiation (8); GABAergic neuron differentiation (1)
Aspect: biological process
Evidence codes: IBA biological aspect of ancestor; IEA electronic annotation; IGI genetic interaction; IMP mutant phenotype

Genes annotated directly (29):
- sox-2 (HMG box domain-containing protein;Transcription factor sox-2): involved in, IBA; IEA
- hlh-3 (Helix-loop-helix protein 3): involved in, IMP PMID:18586090
- unc-42 (Homeobox protein unc-42): involved in, IMP PMID:10207148
- zfr-1 (DZF domain-containing protein): acts upstream of or within positive effect, IMP PMID:25476027
- ceh-23 (Homeobox protein ceh-23): involved in, IMP (results in acquisition of features of AIY) PMID:11493519
- ceh-9 (Homeobox protein ceh-9): involved in, IMP (occurs in RIA) PMID:32814896
- cnd-1 (Neurogenic differentiation factor 1): involved in, IMP PMID:10976055
- lin-11 (Protein lin-11): involved in, IBA; IEA
- alr-1 (Homeobox ARX homolog alr-1): involved in, IEA
- lim-4 (LIM/homeobox protein lim-4): involved in, IMP (occurs in RID) PMID:14568548; IBA; IEA
- ceh-14 (LIM/homeobox protein ceh-14): involved in, IMP PMID:10774727; IBA; IEA
- ttx-1 (Homeobox protein ttx-1): involved in, IMP (results in acquisition of features of AFD) PMID:11580895
- egl-46 (Transcription factor egl-46): involved in, IMP PMID:11274062; IMP PMID:25395666; IBA
- che-1 (C2H2-type domain-containing protein;Transcription factor che-1): involved in, IMP PMID:12588839
- ceh-31 (Homeobox protein ceh-31): involved in, IMP (occurs in PVR) PMID:32814896
- ceh-10 (Homeobox protein ceh-10): involved in, IMP (results in acquisition of features of AIY) PMID:11493519
- ceh-8 (Homeobox domain-containing protein;Homeobox protein ceh-8): involved in, IMP (occurs in PVN) PMID:32814896; IEA
- sox-3 (Transcription factor sox-3): involved in, IMP PMID:26153233; IBA; IEA
- Y46G5A.29 (uncharacterized protein): involved in, IEA
- egl-44 (TEA domain-containing protein;Transcription enhancer factor-like protein egl-44): involved in, IGI with egl-46 PMID:11274062; IMP PMID:11274062
- mec-3 (Mechanosensory protein 3): involved in, IMP PMID:7227647; IMP PMID:8187641; IBA; IEA
- ceh-32 (Homeobox protein ceh-32): involved in, IMP (occurs in RIA) PMID:32814896
- lim-6 (LIM/homeobox protein lim-6): involved in, IMP (results in acquisition of features of GABAergic neuron) PMID:10068647; IMP PMID:11287956; IMP (occurs in RIS) PMID:14568548; IBA
- ttx-3 (LIM/homeobox protein ttx-3): involved in, IMP (results in acquisition of features of AIY) PMID:11493519; IMP (occurs in AIY) PMID:14568548; IMP (results in acquisition of features of AIA; results in acquisition of features of NSM) PMID:24353061; IBA
- sptf-1 (Specificity protein transcription factor 1): involved in, IMP (occurs in ASJ) PMID:25769980
- ast-1 (Transcription factor ast-1): involved in, IMP (occurs in AVG) PMID:16584723
- lsy-27 (Zinc finger protein lsy-27): involved in, IMP (occurs in ASE) PMID:21555395
- cfi-1 (AT-rich interactive domain-containing protein cfi-1): involved in, IMP PMID:11959845
- ceh-37 (Homeobox domain-containing protein;Homeobox protein ceh-37): involved in, IEA

Genes annotated directly: involved in, IBA (21):
- egl-20 (Protein Wnt)
- nhr-229 (Nuclear receptor domain-containing protein)
- sem-2 (Transcription factor sem-2)
- fax-1 (Nuclear hormone receptor family member fax-1)
- acs-17 (long-chain-fatty-acid--CoA ligase)
- ceh-100 (Homeobox domain-containing protein)
- ceh-2 (Homeobox protein ceh-2)
- mom-2 (Protein mom-2)
- ceh-5 (Homeobox protein ceh-5)
- ceh-87 (Homeobox domain-containing protein)
- acs-4 (long-chain-fatty-acid--CoA ligase)
- kal-1 (WAP-type 'four-disulfide core)
- ceh-16 (Homeobox protein engrailed-like ceh-16)
- irx-1 (Putative iroquois-class homeodomain protein irx-1)
- cwn-2 (Protein Wnt-2)
- lin-44 (Abnormal cell lineage protein 44)
- let-23 (Receptor tyrosine-protein kinase let-23;receptor protein-tyrosine kinase)
- ceh-99 (Homeobox domain-containing protein)
- nhr-111 (Nuclear hormone receptor family member nhr-111)
- hlh-14 (Helix-loop-helix protein 14)
- cwn-1 (Protein Wnt-1)

Further genes annotated to more specific terms (210):
rig-3 M04G7.2 hmr-1 mig-10 unc-55 max-2 dma-1 sax-3 ptp-3 alfa-1 sad-1 ceh-20 ced-10 ceh-36 cdk-5 ceh-40 Y71G12B.31 enu-3.1 pxn-2 fkh-2 ref-2 mab-20 cdh-5 unc-2 mls-2
lam-2 gex-3 atat-2 pxf-1 mig-15 pmk-3 sax-1 smu-2 maph-1.2 egl-19 T07F12.4 unc-130 spon-1 ham-1 cebp-1 sut-6 Y39A3A.4 apl-1 ddr-2 egl-13 cdh-4 axl-1 dgn-1 unc-40 mig-2
sor-3 gex-2 ZK616.65 smu-1 efn-3 zig-11 zig-4 F54F2.7 ceh-17 mel-11 cle-1 efn-2 epi-1 hlh-34 nphp-4 ztf-6 ceh-53 ptrg-1 cdh-12 smp-1 fmi-1 lep-2 unc-86 unc-51 dsc-1
enu-3.5 unc-30 nab-1 seu-1 rpm-1 ten-1 syg-2 src-1 oig-1 die-1 pig-1 unc-39 madd-2 bub-1 zig-3 sop-2 bug-1 unc-62 kpc-1 dmd-3 ceh-43 C49H3.3 sax-2 mau-2 unc-70
clec-38 lsy-2 Y105C5A.24 unc-33 nid-1 mlk-1 pink-1 ceh-54 catp-8 lam-1 svh-2 T28F4.3 hlh-2 fln-1 lin-18 rin-1 unc-4 unc-3 unc-5 ceh-45 enu-3.3 cdh-1 cog-1 enu-3.6 zig-1
nmgp-1 cmk-1 enu-3.2 ceh-60 unc-104 grdn-1 vab-8 lrk-1 pak-1 unc-53 mec-17 cdh-8 lin-23 rac-2 svh-1 madd-4 dlk-1 Y47G6A.5 ncam-1 dyf-7 zag-1 Y71H2AM.12 F20H11.4 wve-1 maph-1.1
hlh-31 tax-4 hlh-16 col-99 plx-2 smp-2 slt-1 rack-1 tmem-132 rig-6 clr-1 syg-1 unc-115 pry-1 dgn-2 hlh-32 klc-2 fkh-9 dex-1 tmem-107 C33F10.8 hlh-17 cdka-1 rhgf-1 ceh-12
spas-1 wrk-1 mig-32 dep-1 maph-1.3 lin-32 unc-6 lim-7 mnr-1 R06F6.8 mkk-4 ina-1 efn-4 Y48G9A.9 unc-129 crml-1 lin-28 unc-44 ref-1 tax-2 C34F6.10 unc-76 spat-3 mab-23 cam-1
lin-14 mec-15 vab-1 ztf-11 ddr-1 ngn-1 mup-2 unc-8 manf-1 dhc-1
